# RNAseq WS vs TC Padj0.001 top 100

Organism: Homo sapiens
Source: Enrichr library Enrichr Users Contributed Lists 2020
Set type: gene lists contributed by users
Resource: https://maayanlab.cloud/Enrichr

Genes (98):
P2RY10, SMG5, LIMK1, CCR9, IL16, SPNS3, GDI1, FOXC1, RAB42, CBX5, TNFAIP1, SLC39A13, TMEM91, BUD23, ERMN, LAT2, BCAS1, DHRS2, MAP3K11, SCLT1, COMMD3-BMI1, BAZ1B, CSRP2, ZNF318, PCBP2,
KANTR, NSUN5P2, RBBP4, TNFAIP3, ATP2B1, PELI1, STX1A, ARHGAP18, BMI1, FAM89B, MYO1B, GSTP1, ARB2A, SYCP2, RIMKLA, LAMB1, TBL2, IGF2BP1, MICOS10-NBL1, CERCAM, TCF25, PDK3, NUDT4, RFC2, NSUN5,
FAM76A, VMA12, F2RL3, TRIM71, ATXN7L3, BCL2L1, RPRD2, MYOM1, ELOA, EIF2B4, SGMS2, ELOVL1, NREP, DNAJC30, STAT5A, HGS, CARHSP1, KCTD15, PFKFB3, BEX3, IGF2BP3, SLC75A1, CBX6, COMMD3, TAF4B,
SLC25A22, FYB1, GFOD1, EIF4H, ABHD11, DUSP2, GTF2I, STOML1, SSH2, VTI1A, HRAS, CLIP2, SPAG6, NAB1, EMC10, YAF2, ESRRA, CTNS, NBL1, BCL7B, MTR, OTULINL, RPL7L1
